Ece1
Mus musculus, miEAA, NPInter mature

microRNAs (11):
- mmu-miR-199b-3p
- mmu-miR-6539
- mmu-miR-1894-3p
- mmu-miR-299b-3p
- mmu-miR-145a-3p
- mmu-miR-101a-3p
- mmu-miR-128-3p
- mmu-miR-6240
- mmu-miR-199a-3p
- mmu-miR-155-5p
- mmu-miR-299a-3p
